Signature: StemCell_Dekker06_31genes
Species: Homo sapiens
Database: GeneSigDB
Description: Table 1. Effect of KLF2 on the expression of endothelial lineage markers * Endothelial lineage marker genes were obtained from several review papers.22 23
Tissue: Stem Cell
Study organism: Human
Platform: Custom cDNA Array
Source paper: PMID 16455954, Table11

Genes (26):
ANGPT1, ANGPT2, BMP2, BMPER, CD34, CDH5, CLDN5, ENG, EPHB4, FLT1, FZD4, GJA4, HEY1, HEY2, JAG2, KDR, NOTCH1, NOTCH2, NOTCH3, NOTCH4, NRP1, NUMB, PECAM1, PROM1, SEMA3C,
SIAH1
